Disease: autosomal recessive intellectual developmental disorder 68
Species: Rattus norvegicus
Database: Rat Genome Database disease ontology annotations
Description: An autosomal recessive intellectual developmental disorder that has material basis in homozygous mutation in the TRMT1 gene on chromosome 19p13.
Identifier: DOID:0081229
Synonyms: mental retardation, autosomal recessive 68; MRT68; TRMT1-related condition
Parent terms: is a autosomal recessive intellectual developmental disorder
Evidence codes: ISO sequence orthology

Genes annotated directly (1):
- Trmt1 (tRNA methyltransferase 1): ISO from OMIM; ISO from ClinVar PMID:25741868
